Oropharyngeal Neoplasms
Homo sapiens, Rat Genome Database disease ontology annotations

Tumors or cancer of the OROPHARYNX.

Identifier: DOID:9000906
Synonyms: Oropharyngeal Neoplasm; oropharynx neoplasm; oropharynx neoplasms
Parent terms: is a Pharyngeal Neoplasms
Child terms with annotated genes: oropharynx cancer (120); Cutaneous Telangiectasia and Cancer Syndrome, Familial (1); Tonsillar Neoplasms (118)
Evidence codes: EXP inferred from experiment; IEP expression pattern

Genes annotated directly (5):
- HLA-DQA1 (major histocompatibility complex, class II, DQ alpha 1): EXP from CTD PMID:27749845
- HLA-DQB1 (major histocompatibility complex, class II, DQ beta 1): EXP from CTD PMID:27749845
- HLA-DRB1 (major histocompatibility complex, class II, DR beta 1): EXP from CTD PMID:27749845
- NDRG1 (N-myc downstream regulated 1): EXP from CTD PMID:22972152
- TP53 (tumor protein p53): disease progression, IEP PMID:11072161

Further genes annotated to more specific terms (119):
- SLC24A3 (solute carrier family 24 member 3)
- BRCA1 (BRCA1 DNA repair associated)
- SOX4 (SRY-box transcription factor 4)
- SETD2 (SET domain containing 2, histone lysine methyltransferase)
- PTEN (phosphatase and tensin homolog)
- ISYNA1 (inositol-3-phosphate synthase 1)
- FOXO3 (forkhead box O3)
- CDH1 (cadherin 1)
- CXCL8 (C-X-C motif chemokine ligand 8)
- XAGE1A (X antigen family member 1A)
- CCND1 (cyclin D1)
- BAP1 (BRCA1 associated deubiquitinase 1)
- FBXW7 (F-box and WD repeat domain containing 7)
- STAT3 (signal transducer and activator of transcription 3)
- MIER2 (MIER family member 2)
- ATR (ATR checkpoint kinase)
- ASPM (assembly factor for spindle microtubules)
- BCORL1 (BCL6 corepressor like 1)
- GAS6 (growth arrest specific 6)
- PIK3CA (phosphatidylinositol-4,5-bisphosphate 3-kinase catalytic subunit alpha)
- SMC1A (structural maintenance of chromosomes 1A)
- PDZK1 (PDZ domain containing 1)
- KANSL1 (KAT8 regulatory NSL complex subunit 1)
- CNTN6 (contactin 6)
- BCL11A (BCL11 transcription factor A)
- XRN2 (5'-3' exoribonuclease 2)
- IGFBP2 (insulin like growth factor binding protein 2)
- GINS2 (GINS complex subunit 2)
- H1-4 (H1.4 linker histone, cluster member)
- MYBL1 (MYB proto-oncogene like 1)
- FANCM (FA complementation group M)
- NFIB (nuclear factor I B)
- EN1 (engrailed homeobox 1)
- INSRR (insulin receptor related receptor)
- MARCKS (myristoylated alanine rich protein kinase C substrate)
- WNT5B (Wnt family member 5B)
- KDM6A (lysine demethylase 6A)
- ERN1 (endoplasmic reticulum to nucleus signaling 1)
- NSD1 (nuclear receptor binding SET domain protein 1)
- SRCAP (Snf2 related CREBBP activator protein)
- FGFR4 (fibroblast growth factor receptor 4)
- DTX4 (deltex E3 ubiquitin ligase 4)
- STAG3L1 (STAG3 cohesin complex component like 1 (pseudogene))
- HOMER3 (homer scaffold protein 3)
- SON (SON DNA and RNA binding protein)
- MIR155 (microRNA 155)
- NTRK3 (neurotrophic receptor tyrosine kinase 3)
- MAP2K2 (mitogen-activated protein kinase kinase 2)
- SMARCB1 (SWI/SNF related BAF chromatin remodeling complex subunit B1)
- ARID1A (AT-rich interaction domain 1A)
- EFHD1 (EF-hand domain family member D1)
- FANCA (FA complementation group A)
- SMARCE1 (SWI/SNF related BAF chromatin remodeling complex subunit E1)
- ZIM2 (zinc finger imprinted 2)
- FGFR3 (fibroblast growth factor receptor 3)
- KRT15 (keratin 15)
- KDM6B (lysine demethylase 6B)
- PYGB (glycogen phosphorylase B)
- JMJD1C (jumonji domain containing 1C)
- JAG1 (jagged canonical Notch ligand 1)
- IRX4 (iroquois homeobox 4)
- FGF16 (fibroblast growth factor 16)
- KAT6A (lysine acetyltransferase 6A)
- HRAS (HRas proto-oncogene, GTPase)
- ERBIN (erbb2 interacting protein)
- TOP2A (DNA topoisomerase II alpha)
- MYCBP (MYC binding protein)
- DAPK1 (death associated protein kinase 1)
- CREBBP (CREB binding lysine acetyltransferase)
- FOXP2 (forkhead box P2)
- GUCY1A1 (guanylate cyclase 1 soluble subunit alpha 1)
- ST3GAL4 (ST3 beta-galactoside alpha-2,3-sialyltransferase 4)
- EP300 (EP300 lysine acetyltransferase)
- MORF4L1 (mortality factor 4 like 1)
- MTUS1 (microtubule associated scaffold protein 1)
- VCAN (versican)
- BRD1 (bromodomain containing 1)
- FAT1 (FAT atypical cadherin 1)
- SOX11 (SRY-box transcription factor 11)
- JAK3 (Janus kinase 3)
- CMTR2 (cap methyltransferase 2)
- ESPL1 (extra spindle pole bodies like 1, separase)
- KRT5 (keratin 5)
- ARID4B (AT-rich interaction domain 4B)
- FGFR2 (fibroblast growth factor receptor 2)
- NOTCH1 (notch receptor 1)
- BCOR (BCL6 corepressor)
- PCSK1N (proprotein convertase subtilisin/kexin type 1 inhibitor)
- H2AC16 (H2A clustered histone 16)
- ARID5B (AT-rich interaction domain 5B)
- IL17RD (interleukin 17 receptor D)
- AQP1 (aquaporin 1 (Colton blood group))
- KMT2C (lysine methyltransferase 2C)
- ITGB4 (integrin subunit beta 4)
- SERPINF1 (serpin family F member 1)
- MAML3 (mastermind like transcriptional coactivator 3)
- MYCN (MYCN proto-oncogene, bHLH transcription factor)
- ARID2 (AT-rich interaction domain 2)
- NETO2 (neuropilin and tolloid like 2)
- MECOM (MDS1 and EVI1 complex locus)
- MLC1 (modulator of VRAC current 1)
- SMARCA2 (SWI/SNF related BAF chromatin remodeling complex subunit ATPase 2)
- ATRX (ATRX chromatin remodeler)
- MGA (MAX dimerization protein MGA)
- UCHL1 (ubiquitin C-terminal hydrolase L1)
- TLK1 (tousled like kinase 1)
- PRKDC (protein kinase, DNA-activated, catalytic subunit)
- MAGI1 (membrane associated guanylate kinase, WW and PDZ domain containing 1)
- MYB (MYB proto-oncogene, transcription factor)
- GAS2 (growth arrest specific 2)
- RBFOX2 (RNA binding fox-1 homolog 2)
- HNF1A (HNF1 homeobox A)
- SLC3A2 (solute carrier family 3 member 2)
- MARK2 (microtubule affinity regulating kinase 2)
- ATM (ATM serine/threonine kinase)
- MAGI2 (membrane associated guanylate kinase, WW and PDZ domain containing 2)
- SLC7A5 (solute carrier family 7 member 5)
- DTL (denticleless E3 ubiquitin protein ligase adapter)
- UHRF1 (ubiquitin like with PHD and ring finger domains 1)
